Gene set: Axonal neuropathy
Species: Homo sapiens
Database: Enrichr library DisGeNET
Set type: genes associated with a disease
Resource: https://www.disgenet.org

Genes (75):
- ABCA1 (ATP binding cassette subfamily A member 1)
- CTLA4 (cytotoxic T-lymphocyte associated protein 4)
- AARS1 (alanyl-tRNA synthetase 1)
- SERPING1 (serpin family G member 1)
- IBA57 (iron-sulfur cluster assembly factor IBA57)
- ATP7A (ATPase copper transporting alpha)
- PLP1 (proteolipid protein 1)
- LMNA (lamin A/C)
- MPZ (myelin protein zero)
- ATAD3A (ATPase family AAA domain containing 3A)
- BAG3 (BAG cochaperone 3)
- DCAF8 (DDB1 and CUL4 associated factor 8)
- CD28 (CD28 molecule)
- CD80 (CD80 molecule)
- CD59 (CD59 molecule (CD59 blood group))
- MTMR2 (myotubularin related protein 2)
- TTR (transthyretin)
- NAGA (alpha-N-acetylgalactosaminidase)
- COASY (Coenzyme A synthase)
- DGUOK (deoxyguanosine kinase)
- AAAS (aladin WD repeat nucleoporin)
- SH3TC2 (SH3 domain and tetratricopeptide repeats 2)
- ZFYVE26 (zinc finger FYVE-type containing 26)
- TWNK (twinkle mtDNA helicase)
- CSF2 (colony stimulating factor 2)
- KIF1A (kinesin family member 1A)
- SURF1 (SURF1 cytochrome c oxidase assembly factor)
- CD86 (CD86 molecule)
- ATL1 (atlastin GTPase 1)
- SLC25A19 (solute carrier family 25 member 19)
- HINT1 (histidine triad nucleotide binding protein 1)
- HSPB8 (heat shock protein family B (small) member 8)
- TRIM2 (tripartite motif containing 2)
- MAD2L1BP (MAD2L1 binding protein)
- TBCE (tubulin folding cofactor E)
- PRKN (parkin RBR E3 ubiquitin protein ligase)
- GAA (alpha glucosidase)
- TOP1 (DNA topoisomerase I)
- RRM2B (ribonucleotide reductase regulatory TP53 inducible subunit M2B)
- NEFL (neurofilament light chain)
- GARS1 (glycyl-tRNA synthetase 1)
- MARS1 (methionyl-tRNA synthetase 1)
- HSPB2 (heat shock protein family B (small) member 2)
- SLC12A6 (solute carrier family 12 member 6)
- AMPD2 (adenosine monophosphate deaminase 2)
- PMP22 (peripheral myelin protein 22)
- GBE1 (1,4-alpha-glucan branching enzyme 1)
- PNPLA6 (patatin like domain 6, lysophospholipase)
- TRPV4 (transient receptor potential cation channel subfamily V member 4)
- DNM2 (dynamin 2)
- POLG (DNA polymerase gamma, catalytic subunit)
- GDAP1 (ganglioside induced differentiation associated protein 1)
- SPG11 (SPG11 vesicle trafficking associated, spatacsin)
- TYMP (thymidine phosphorylase)
- DARS2 (aspartyl-tRNA synthetase 2, mitochondrial)
- RETREG1 (reticulophagy regulator 1)
- GJB1 (gap junction protein beta 1)
- TDP1 (tyrosyl-DNA phosphodiesterase 1)
- MTRFR (mitochondrial translation release factor in rescue)
- HSPB1 (heat shock protein family B (small) member 1)
- MUL1 (mitochondrial E3 ubiquitin protein ligase 1)
- LAMC2 (laminin subunit gamma 2)
- MFN2 (mitofusin 2)
- CBLL2 (Cbl proto-oncogene like 2)
- HSPB3 (heat shock protein family B (small) member 3)
- VRK1 (VRK serine/threonine kinase 1)
- KRAS (KRas proto-oncogene, GTPase)
- TRIP4 (thyroid hormone receptor interactor 4)
- MT-ATP6 (mitochondrially encoded ATP synthase 6)
- ASCC1 (activating signal cointegrator 1 complex subunit 1)
- CCT5 (chaperonin containing TCP1 subunit 5)
- KIF5A (kinesin family member 5A)
- KIF1B (kinesin family member 1B)
- WFS1 (wolframin ER transmembrane glycoprotein)
- AIFM1 (apoptosis inducing factor mitochondria associated 1)
